GO term: histone acetyltransferase complex
Species: Aspergillus nidulans FGSC A4
Database: Gene Ontology annotations
Description: A protein complex that possesses histone acetyltransferase activity.
Identifier: GO:0000123
Synonyms: histone acetylase complex
Parent terms: is a protein acetyltransferase complex; part of chromatin
Child terms with annotated genes: SAGA-type complex (16); H3 histone acetyltransferase complex (3); H4 histone acetyltransferase complex (14)
Aspect: cellular component
Evidence codes: IBA biological aspect of ancestor; IEA electronic annotation

Genes annotated directly (2):
- ANIA_02935 (chromatin modification-related protein EAF6/MEAF6): part of, IEA
- gcnE (histone acetyltransferase GCN5): part of, IBA

Further genes annotated to more specific terms (31):
acnA, adaB, ANIA_00154, ANIA_00292, ANIA_00440, ANIA_00668, ANIA_00719, ANIA_00794, ANIA_01004, ANIA_01645, ANIA_02769, ANIA_03071, ANIA_03926, ANIA_04670, ANIA_04894, ANIA_05640, ANIA_06217, ANIA_06284, ANIA_06675, ANIA_08232, ANIA_09126, ANIA_10181, ANIA_10953, arp4, asf1,
eaf1, eaf3, epl1, esa1, swc4, yaf9
